Organism: Rattus norvegicus
Source: miEAA, MNDR precursor

microRNAs (1):
rno-mir-1

microRNA set: Coronary artery disease
